# CARF (calcium responsive transcription factor)

Organism: Homo sapiens
Source: ChEA3 tissue library, upper GI
Content: genes co-expressed with the factor in samples of this tissue

Co-expressed genes (300):
TOMM22P5, RP11-91I11.1, RP4-800M22.1, CCNB3, SMARCE1P2, RP11-385D13.1, LRTM3, TUBB4AP1, MTND4P15, RPS29P6, CTB-134H23.2, SEPTIN12, GS1-111G14.1, AC118758.1, PGPEP1L, OSCAR, SUPT20HL1, IFT56, LY75, HMGB1P4, ACTG1P21, MAP2K4P1, AXIN2, SRSF10P1, C8orf48,
RPL36AP48, RP11-423E7.1, DGAT1, RP11-89K11.1, RPL17P26, CEP135, HGF, ACYP2, SPDYE7P, CHI3L1, GPR3, ENO1P2, NLGN4X, CTD-2036J7.1, RP1-232L22__A.1, AP000687.1, RP11-950K24.2, CLEC12B, NPM1P4, RPS7P14, RP4-800G7.2, RP11-1036F1.1, SARDH, CCDC71L, PFN3,
ZNF771, SLC17A4, ETV2, NF1P8, TPM4P1, RFTN2, NCBP2AS2, RP11-133K1.1, TSPAN10, PCDHB4, SERPINB6, WDR33, DNAJC3, CEP95, CFAP300, CEP152, RPL21P129, ZNF16, XRRA1, GLI4, ATF1, SRL, C22orf46P, TRPC1, PAXIP1,
RPL19P21, EXTL1, ARHGAP42P5, RPL23AP23, GK5, DCLRE1B, C6orf141, ZNF71, COLEC10, RPL5P25, RPL12P14, DCST2, FOXG1, NSRP1, ZNF66, RBM8A, HMGB1P41, RP11-546B8.5, LOC102724594, PRKACA, CFAP299, GDF5, RP11-701I24.1, TERB1, DHX57,
CTD-2086L14.1, CEP290, PCMTD2, MSH5, C17orf67, RP11-69M1.4, CELP, MTND2P11, LLPAC-136A2.1, AL356289.1, MAP1LC3A, TRPM3, RP11-504P24.5, MED28, RP11-395M19.1, VNN1, GPHN, ANOS1, SMARCE1, SERPINA12, RPLP1, RNF216P1, MTCYBP14, WBP4, GTPBP3,
RP11-483G21.3, RUNX1T1, DNM3, G2E3, CCDC191, NBPF9, RP1-95L4.4, NDUFAF3, SAFB2, CTB-50E14.5, USP51, RP11-290L1.4, CFAP263, RAB24, CDK15, NADK2, ZFP69B, RP11-339B9.1, DLK1, AC111200.2, XPC, CCDC148, HMGB1P3, HMGXB4, KPTN,
SLC25A41, AGXT, DDX55P1, PDZD7, ERBB4, TTC16, SPRTN, RP11-170M17.2, DNAJC21, AIPL1, RNF5, OR7E126P, METRN, ZNF626, DRD1, PNMA2, KLRD1, CFAP92, BRD7P2, RP11-157L10.1, WRAP73, SRSF11, NDUFB1P2, FHAD1, PRPF40A,
AURKAP1, RP11-274B21.3, RPGR, HTR7, RP9P, AC073465.3, HSP90AB4P, CFAP36, ZNF300, SPATA31G1, CCDC39, PFDN4, ANKRD45, RP11-302F12.1, IFT74, EPHA5, PRKRIP1, ZSCAN26, RP11-108M9.5, NHLRC4, CFC1B, CCDC146, GPATCH11, INPP1, SPAG16,
UTP15, TRMT1, ANP32BP1, C1QTNF7, CFAP53, CREB5, CFAP45, CYP1B1, GIPR, METTL2A, SPEF2, DNAI3, AC006978.6, CCDC171, BCAS4, TIMM22, ERI2, LINC00933, NEURL2, ARL17A, AC018892.9, USP26, SPATA2P1, TSEN2, RP11-339B21.8,
RPL26P19, PMS2P6, BOD1L1, ACAA2, RP11-313P13.4, DNAAF10, MED31, TRMT9B, ALMS1P1, BARX1, ARL4D, C4orf33, YTHDC1, JAKMIP2, MNS1, ABHD1, GRM6, NACAP5, ADAMTSL3, MPHOSPH9, DNAJC5G, TRIM73, KIAA2012, ZNF677, DCDC1,
RRAGC, VCPKMT, AC011043.1, ANP32E, GTF2F1, EEF1AKMT2, ACHE, CTB-33G10.1, ATF7IP, PPP1R1C, GGCX, CNST, TAOK3, SNRNP27, DNAH11, CTC-554D6.1, KIF20B, PRPF39, RHBDL3, IFT20, RP4-682C21.2, MAS1, ZSCAN12, TMEM116, PPP2R5E,
TUBGCP5, ARHGAP19, ESF1, CTCFL, TMEM130, ANKRD36, KLHL3, KIAA0586, C18ORF21, ZNF24, GLB1L3, SEC22A, SPAG17, CNTFR, RP11-1072C15.1, FHIT, MOB1B, RHEB, ATP1A4, PLEKHG1, ZNF85, TRIM69, CLGN, MPC1, BLK
